tubulin complex assembly
Schizosaccharomyces pombe, Gene Ontology annotations

The aggregation and bonding together of alpha- and beta-tubulin to form a tubulin heterodimer.

Identifier: GO:0007021
Synonyms: tubulin assembly
Parent terms: is a protein-containing complex assembly
Child terms with annotated genes: post-chaperonin tubulin folding pathway (5)
Aspect: biological process
Evidence codes: IBA biological aspect of ancestor; IEA electronic annotation; ISO sequence orthology

Genes annotated directly (4):
- alp1 (tubulin-specific chaperone cofactor D Alp1): involved in, IEA
- alp31 (tubulin-specific chaperone cofactor A Alp31): involved in, IEA; IBA
- alp41 (GTP-binding protein involved in beta-tubulin folding Alp41): involved in, ISO
- pfd3 (prefoldin subunit Pfd3): involved in, IBA

Further genes annotated to more specific terms (3):
alp11, alp21, tbc1
